ATP-binding cassette transporter A4 (ABCA4)
Therapeutic Target Database, clinical trial target

Gene: ABCA4
Synonyms: Stargardt disease protein; RmP; Retinal-specific ATP-binding cassette transporter; RIM protein; RIM ABC transporter; ATP-binding cassette sub-family A member 4; ABCA4
Class: ABC transporter
EC number: EC 7.6.2.1
Function: In the visualcycle, acts as an inward-directed retinoid flipase, retinoid substrates imported by ABCA4 from the extracellular or intradiscal (rod) membrane surfaces to the cytoplasmic membrane surface are all-trans-retinaldehyde (ATR) and N-retinyl-phosphatidyl-ethanolamine (NR-PE). Once transported to the cytoplasmic surface, ATR is reduced to vitamin A by trans- retinol dehydrogenase (tRDH) and then transferred to the retinal pigment epithelium (RPE) where it is converted to 11-cis-retinal. May play a role in photoresponse, removing ATR/NR-PE from the extracellular photoreceptor surfaces during bleach recovery.

Drugs by highest clinical status
Phase 1/2: StarGen (modulator)
